Organism: Saccharomyces cerevisiae S288C
Source: Gene Ontology annotations
Aspect: molecular function
Evidence codes: EXP inferred from experiment; IBA biological aspect of ancestor; IDA direct assay; IEA electronic annotation

Genes annotated directly (5):
- RAD6 (E2 ubiquitin-conjugating protein RAD6): enables, IDA PMID:34789879; IEA; IBA
- PEX4 (E2 ubiquitin-protein ligase peroxin 4): enables, IDA (has input PEX5) PMID:17452527; IEA; IBA
- UBC13 (E2 ubiquitin-conjugating protein UBC13): enables, EXP PMID:25690888; IEA; IBA
- UBC4 (E2 ubiquitin-conjugating protein UBC4): enables, IDA (has input RPS20; part of ribosome-associated ubiquitin-dependent protein catabolic process) PMID:28757607; IEA; IBA
- UBC8 (E2 ubiquitin-conjugating protein UBC8): enables, EXP PMID:1869573; IEA; IBA

Genes annotated directly: enables, IEA; IBA (6):
UBC11, UBC7, CDC34, UBC6, UBC5, UBC1

GO term: ubiquitin conjugating enzyme activity
Isoenergetic transfer of ubiquitin from one protein to another via the reaction X-ubiquitin + Y = Y-ubiquitin + X, where both the X-ubiquitin and Y-ubiquitin linkages are thioester bonds between the C-terminal glycine of ubiquitin and a sulfhydryl side group of a cysteine residue.
Identifier: GO:0061631
Parent terms: is a ubiquitin-protein transferase activity; is a ubiquitin-like protein conjugating enzyme activity
